cataract 36
Xenopus laevis, Alliance of Genome Resources disease annotations

A cataract that has material basis in homozygous mutation in the TDRD7 gene on chromosome 9q22.33.

Identifier: DOID:0110247
Synonyms: autosomal recessive congenital cataract 4; CATC4; CTRCT36; TDRD7-RELATED DISORDER
Parent terms: is a autosomal recessive disease; is a cataract
Evidence codes: IEA electronic annotation

Associated genes (1):
- tdrd7.L (tudor domain containing 7 L homeolog): implicated via orthology, IEA based on TDRD7 (Hsa)
